Kcnj1
Mus musculus, miEAA, miRTarBase mature

microRNAs (6):
- mmu-miR-383-5p
- mmu-miR-466d-5p
- mmu-miR-466i-5p
- mmu-miR-466k
- mmu-miR-466l-5p
- mmu-miR-5123
